Organism: Homo sapiens
Source: Harmonizome dataset HMDB Metabolites of Enzymes
Set type: metabolite
Association: protein-metabolite associations by manual literature curation
Measurement: association by literature curation

Genes (34):
- APOA1 (apolipoprotein A1)
- APOA4 (apolipoprotein A4)
- APOA5 (apolipoprotein A5)
- APOB (apolipoprotein B)
- APOC3 (apolipoprotein C3)
- APOE (apolipoprotein E)
- CD36 (CD36 molecule (CD36 blood group))
- CEL (carboxyl ester lipase)
- CES1 (carboxylesterase 1)
- CETP (cholesteryl ester transfer protein)
- CPT1A (carnitine palmitoyltransferase 1A)
- CPT1B (carnitine palmitoyltransferase 1B)
- CPT2 (carnitine palmitoyltransferase 2)
- DGAT1 (diacylglycerol O-acyltransferase 1)
- DGAT2 (diacylglycerol O-acyltransferase 2)
- LIPA (lipase A, lysosomal acid type)
- LIPC (lipase C, hepatic type)
- LIPE (lipase E, hormone sensitive type)
- LIPF (lipase F, gastric type)
- LIPG (lipase G, endothelial type)
- LPL (lipoprotein lipase)
- MGLL (monoglyceride lipase)
- MOGAT1 (monoacylglycerol O-acyltransferase 1)
- MOGAT2 (monoacylglycerol O-acyltransferase 2)
- MOGAT3 (monoacylglycerol O-acyltransferase 3)
- MTTP (microsomal triglyceride transfer protein)
- P4HB (prolyl 4-hydroxylase subunit beta)
- PLB1 (phospholipase B1)
- PNLIP (pancreatic lipase)
- PNLIPRP1 (pancreatic lipase related protein 1)
- PNLIPRP2 (pancreatic lipase related protein 2 (gene/pseudogene))
- PNPLA3 (patatin like domain 3, 1-acylglycerol-3-phosphate O-acyltransferase)
- PNPLA4 (patatin like domain 4, phospholipase and triacylglycerol lipase)
- SLC27A1 (solute carrier family 27 member 1)

Gene set: TG(18:3(6Z,9Z,12Z)/18:4(6Z,9Z,12Z,15Z)/22:5(7Z,10Z,13Z,16Z,19Z))
Link: http://www.hmdb.ca/metabolites/HMDB53192
